# cellular response to muramyl dipeptide

Organism: Homo sapiens
Source: Harmonizome dataset GO Biological Process Annotations 2023
Set type: biological process
Association: gene-biological process associations from curated gene annotations
Measurement: association by literature curation

Any process that results in a change in state or activity of a cell (in terms of movement, secretion, enzyme production, gene expression, etc.) as a result of a muramyl dipeptide stimulus. Muramyl dipeptide is derived from peptidoglycan. (Gene Ontology, GO_0071225)

Genes (9):
NOD1, TRIM41, PTPN22, CHMP5, NOD2, LDOC1, VIM, RIPK2, ARHGEF2

Link: http://amigo.geneontology.org/amigo/term/GO_0071225
